# glutathione binding (GO:0043295)

Organism: Mus musculus
Source: miEAA, GO Annotations indirect mature

microRNAs (25):
- mmu-miR-10a-5p
- mmu-miR-10b-5p
- mmu-miR-1199-5p
- mmu-miR-1264-3p
- mmu-miR-136-5p
- mmu-miR-1894-5p
- mmu-miR-1898
- mmu-miR-26a-5p
- mmu-miR-298-5p
- mmu-miR-30e-5p
- mmu-miR-335-3p
- mmu-miR-339-5p
- mmu-miR-3473c
- mmu-miR-363-5p
- mmu-miR-376a-3p
- mmu-miR-421-3p
- mmu-miR-431-5p
- mmu-miR-505-3p
- mmu-miR-669e-5p
- mmu-miR-694
- mmu-miR-706
- mmu-miR-709
- mmu-miR-758-3p
- mmu-miR-876-5p
- mmu-miR-96-5p
